# DLX5 (distal-less homeobox 5)

Organism: Homo sapiens
Source: ChEA3 tissue library, adipose
Content: genes co-expressed with the factor in samples of this tissue

Co-expressed genes (300):
PRR14, BCAM, ADM5, NHERF2, TESK1, CPLX1, SAP25, TLE2, NPDC1, CYB5R3, ZMIZ2, SDR39U1, SIGIRR, CDC37, C1QTNF4, FAM178B, ACBD4, EGFL8, RAB11B, RNF208, TCF7L1, TBC1D17, ZNF358, TNFRSF14, AVPR2,
EGFL7, SH2D3C, LYL1, FLOT1, TLE5, CLEC3B, PALM, CRIP2, RASIP1, HSF4, CIMAP1B, TNFRSF18, CAPNS1, FOXS1, PNPLA2, SPSB3, CYGB, RNPEPL1, TMEM259, TAF1C, RAD9A, SOD3, FADS3, KIFC2, UCKL1,
SH2B1, PKN3, RP11-229P13.27, KANK3, CDK10, EXOC3L1, FAM156B, TINAGL1, SPNS2, CDH24, SYCE1L, SLC2A4RG, CST3, HAPLN2, MED15, SH3GLB2, CLDN5, TRIM47, MBD6, INPP5E, DGAT1, COL18A1, TNFSF12, GJA4, MAP3K11,
LIMS2, NOXA1, COXFA4L2, ESAM, DCST2, MTMR9LP, PLA2G4B, ADRA2A, SCARF1, GDPD3, BGLAP, AC255361.1, NSUN5P2, NPEPL1, VEGFB, DECR2, SNRNP70, DGKZ, TYMP, GNPTG, CCDC154, ARRDC1, PNMA8B, PLA2G6, ADCY4,
SYNGR2, CLEC14A, GLI4, KIF26A, PYROXD2, USF2, TPSB2, TMEM74B, SP7, TMEM175, VIPR1, PTP4A3, JAG2, DDAH2, SHFL, LOC440461, SEMA5B, CRIP1, RAMP2, ARHGEF1, RAMP3, SYVN1, TRIP10, CENPT, NRBP2,
ARHGAP33, ZNF692, VWA1, KAT2A, EPOR, PLVAP, ZNF385A, PIDD1, MMP28, FRS3, CCM2L, AC005077.14, HCG4P11, MAPK3, GIMAP1-GIMAP5, TMUB2, RGL2, WASH7P, GSDMD, LGI4, PIGZ, C2CD4C, COX4I2, CROCC, RGS11,
GATA3, RHOT2, JUP, TEPSIN, APLNR, INF2, SOX18, HSPA12B, C1orf159, CRTC2, ZDHHC8, EPB41L1, ZFTRAF1, RTL8A, RARRES2, SORBS3, STK40, TNK2, EHD2, YPEL3, PPDPF, NAPA, OCEL1, ASCL2, EPHX1,
CDK11B, DAB2IP, HRC, LRCH4, YBX2, SCAMP2, ENGASE, SLC26A10P, LIME1, ITPK1, MARCHF9, LIPE, MLXIPL, CEMP1, INO80E, GPX1, TRIM8, CCDC92, GNAI2, OPN4, CXCR5, MYO15B, FAM193B, CPNE2, EXD3,
CDK2AP2, YJEFN3, TSPAN4, FBXL6, LFNG, RBPMS2, HDAC10, RBP4, ARHGAP4, PARP10, WRAP73, NEIL1, FAM167B, LZTR1, IRF3, LZTS2, CBFA2T3, WASH6P, PHF1, FO538757.1, RAB4B, FAM229A, SSBP4, REPIN1, TCF15,
LENG8, MMP24OS, RHPN1, PPP1R12C, SCNN1D, FCGRT, ABHD17A, PACS2, SH3GL1P3, H1-10, AKAP17A, ZNF865, APBB3, DPP7, VPS28, SF3A2, DRD4, FIZ1, GET4, LCAT, HLA-F, HSPB1, MZF1, CDK11A, CXXC1,
NPIPA1, PRSS36, CHRD, MARCHF2, REM1, GAS2L1, HSPB6, AGPAT2, STING1, RNF167, ARL2, RFNG, DOCK6, GPX4, HMG20B, SPNS3, PRKD2, ACD, BAIAP2L2, CHCHD10, SLC17A7, PRICKLE4, MUM1, CCS, PLD2,
LTBP4, TCEA2, QTRT1, NXF1, PTMS, TMEM88, ADAM15, TYK2, TMEM132E, EML3, ARHGEF40, PLEKHG5, ACKR1, ATP5F1D, LRP3, HSPB2-C11orf52, TECRP1, RRAS, TMEM204, PAXX, MOB2, KLF14, MGLL, FHIP2B, RP4-669L17.8
